# vertebral body sclerosis

Organism: Homo sapiens
Source: Harmonizome dataset GWASdb SNP-Phenotype Associations
Set type: phenotype
Association: gene-phenotype associations by manual GWAS curation
Measurement: genetic association by data aggregation from genome-wide association and other genetic association studies

Increase in bone density of the vertebral body. (Human Phenotype Ontology, HP_0100861)

Genes (365):
HLA-DRA, IL23R, STAT4, TSBP1, LPP, ATG16L1, NOTCH4, TNXB, BLTP1, OTUD3, ATXN2, ITGAM, HLA-DPA1, ERBB3, BAG6, TAP2, MCCD1, CARINH, HLA-F-AS1, EHMT2, CLEC16A, HLA-DMB, C2, NAA25, CD58,
NKX2-3, ETS1, CTSH, HLA-DQA2, HLA-DQB2, HLA-DRB4, IL13, EVI5, TAGAP, ZGPAT, CFB, TRAF1, TNFRSF1A, TNFSF14, AHI1, TNPO3, LACC1, BTNL2, PUS10, TNIP1, HLA-DQA1, TNFAIP3, GSDMB, CEP43, MST1,
MMEL1, BACH2, GLIS3, ANKRD55, CD86, SIRPG, IL2RA, HLA-DMA, CCR6, CD69, IFIH1, PRKD2, CYP24A1, METTL1, CDSN, PSORS1C1, POU5F1, CTLA4, CBLB, STAT3, SP140, PTPN2, TNFSF15, TCF19, SLC30A7,
KIF1B, BANK1, RNF5, BRD2, NCOA5, SPRED2, PPT2, CDKAL1, ZMIZ1, STAT2, LOC100506459, ITLN1, JAZF1, INAVA, ATXN2L, AGAP2, HORMAD2, SBNO2, DHX16, ICOSLG, AGER, TIMMDC1, MALT1, CD247, CD6,
IGF2, PHRF1, DKKL1, MAPK1, ZNF767P, SKAP2, ICOS, RNASEL, HLA-DPB1, PXK, PLEK, PVT1, ARHGAP31, CD40, CLECL1, CD226, SPATA2, MPV17L2, MERTK, C6orf15, ADAD1, SLC15A2, UBASH3A, BATF, CIMAP1B,
IL7R, CTNNA3, MLANA, ZFP90, LOC100506047, SLC44A4, IL17REL, MACIR, FAM107A, HLA-F, RPS6KB1, KCNMA1, ZBTB46, MANBA, SOX5, PRRC2A, HSPA1L, WHR1, MGAT5, EPS15L1, SKIC2, HCG22, HACE1, PRKRA, SPEF2,
LOC100294145, NELFE, SAE1, AK5, SUMF1, MSH5, MPHOSPH9, MYNN, SNHG28, TMEM39A, CLSTN2, SYK, GRB10, ARHGEF10, GPC5, PVR, ZNF433, KIF21B, VAV2, TRIM31, KANK1, MUCL3, LINC01551, ASAP1, PDZRN4,
CSMD1, LEKR1, NDFIP1, DNAJB11, RAPGEF5, RPL5, RREB1, RELN, FCRL3, NRXN1, MOG, C1GALT1, ALPK2, TRIM2, EGFL6, CHST12, PLCL2, NLRP11, CARMIL1, SLC24A3, TIAM1, TOGARAM2, TLL1, PCSK5, YWHAG,
MET, AXDND1, OPCML, TG, KPNB1, IL12A, LOC100506023, NCKAP5, GPR75-ASB3, SAMD12, VTI1A, POPDC3, POU2F3, FHIT, DDX39B, IMMP2L, HSDL1, ETV6, CDH18, PCDH7, DYSF, DIPK1A, ELMO1, ERBB4, PHACTR2,
HS6ST3, TRIM10, HDAC9, SDCBP2, NXN, TBC1D4, CLDN14, RNF213, PARD3B, TNKS, SMAD3, EFNA5, APBB1IP, MCTP2, CNDP2, GRM7, DGKQ, DPPA2, PKIA, HEMK1, RBMS3, CCHCR1, MAML3, GATC, CYFIP1,
NKAIN2, ALDH1A2, EVA1A, HSD17B2, CD300A, ZNF423, NSD1, CASK, COL27A1, SLIT3, NPHS2, DENND1A, ERG, TGFBR3, LRRC4C, PSORS1C2, ANKRD26P3, GRIK1, NRG1, GALNT17, CTNND2, STX8, E2F5, MAGEB10, TNP2,
RBFOX1, TRAPPC9, ST6GALNAC3, LOC388210, CACNA2D1, CPVL, MUC22, PTCHD1-AS, CPE, KSR2, ARHGEF12, CADM2, MUC21, SYN3, ZBTB20, CRACD, CPNE4, AACS, RIN2, BABAM2, ARHGEF3, TRIM26, ASB3, APOM, DNAAF4,
A2ML1, PLXNA2, CNTN6, ROBO2, OSBP2, NCF4, IL6, EPHA6, SFSWAP, LOC158435, RPS6KA1, ARHGAP17, PPP3CA, ZFP69, IL7, RAB3B, HNRNPLL, RRP1B, ALK, ARMC9, GFI1, AGBL1, KDM4C, TSPAN16, IRAK2,
GRIK4, GIMAP1-GIMAP5, DSCAML1, NOL10, TENM4, CENPM, AGPAT1, CHODL, RSPO2, NPAS3, C1QB, SUSD3, DOCK2, SORBS2, CADPS2, FBXO32, USP8, HPGDS, DNM3, LRRK1, UNC5B, PTGER3, CTNNA2, ICAM3, PDZD2,
CDH11, TTYH2, IL12RB2, HAPLN1, COL25A1, PAK5, TAFA1, MXD1, HDGFL3, DIAPH1, CYB5B, LOC440600, KLRB1, DSCAM, STK39

Link: http://jjwanglab.org/gwasdb/gwasdb2/gwasdb2/go_trait/HP:0100861
